salivary gland disease
Homo sapiens, Alliance of Genome Resources disease annotations

A mouth disease located in the salivary gland.

Identifier: DOID:10854
Synonyms: non-neoplastic salivary gland disease; salivary gland diseases
Parent terms: is a mouth disease
Child terms with annotated genes: aplasia of lacrimal and salivary glands (1); sialadenitis (1); submandibular gland disease (1); Salivary Gland Neoplasms (8); Xerostomia (58)
Evidence codes: IEP expression pattern

Associated genes (3):
- ANXA7 (annexin A7): marker, IEP PMID:17708571
- CHAF1B (chromatin assembly factor 1 subunit B): marker, IEP PMID:21109952
- XRCC1 (X-ray repair cross complementing 1): marker, IEP PMID:33202356

Further genes annotated to more specific terms (69):
IL4 MAP3K14 FAS FGF10 CD4 IL23R MUC16 UCHL1 HMOX1 PTPN22 VIM PLAG1 CD40LG SATB1 GON4L SELP IL2 THBS1 TGFB1 MIR155 STAT4 APOE IL10 KDR IL18
NFKBIA PTGS1 E2F1 CYP1A1 MUC5AC CAST TRAF3IP2 BST2 IL13 CLDN10 MUC19 MMP3 LTA BDNF NEFL CCR5 MTUS1 IL2RA CTLA4 HLA-DRB1 RORC HLA-DQB1 HNRNPH1 IL6 PON1
IL1RN YY1AP1 CA2 ID3 CYP19A1 GDNF CRP AIRE CCR7 ST14 IFNG MMP9 FN1 TNF HLA-DQA1 TNFSF13B CA1 REG1A ICAM1
